GO term: ionotropic glutamate receptor binding
Species: Sus scrofa
Database: Gene Ontology annotations
Description: Binding to an ionotropic glutamate receptor. Ionotropic glutamate receptors bind glutamate and exert an effect through the regulation of ion channels.
Identifier: GO:0035255
Parent terms: is a glutamate receptor binding
Aspect: molecular function
Evidence codes: IBA biological aspect of ancestor; IEA electronic annotation

Genes annotated directly (4):
- DLG1 (discs large MAGUK scaffold protein 1): enables, IBA
- NETO1 (neuropilin and tolloid like 1): enables, IBA; IEA
- NETO2 (neuropilin and tolloid like 2): enables, IBA; IEA
- SHANK1 (SH3 and multiple ankyrin repeat domains 1): enables, IBA; IEA

Genes annotated directly: enables, IEA (4):
MAP1A CDK5R1 NEDD4 SQSTM1
